Relations of Homo sapiens MPRIP in curated interaction databases, through Pathway Commons

MPRIP interacts with ACE2 (BioGRID) [PMID 34709727]; ACTB (IntAct/BioGRID) [PMID 26496610, 34079125]; ACTC1 (BioGRID) [PMID 30890647]; ACTR3 (BioGRID) [PMID 34079125]; AGAP2 (BioGRID) [PMID 20368287]; AHCY (IntAct) [PMID 28877994]; ANKRD50 (BioGRID) [PMID 33961781]; ANLN (IntAct/BioGRID) [PMID 26496610, 31586073, 33961781]; ANPEP (BioGRID) [PMID 34709727]; AP1AR (IntAct/BioGRID) [PMID 30021884]; APEH (BioGRID) [PMID 33961781]; ARHGEF11 (IntAct/BioGRID) [PMID 32203420]; ARMC7 (BioGRID) [PMID 26472760]; ARNT (BioGRID) [PMID 27684187]; ARRB1 (IntAct/BioGRID) [PMID 17620599]; ATG16L1 (BioGRID) [PMID 30196744]; ATXN7 (IntAct/BioGRID) [PMID 21078624]; BCAR1 (IntAct) [PMID 28007913]; BMI1 (IntAct) [PMID 34316702]; BSG (BioGRID) [PMID 34709727]; BTF3 (BioGRID) [PMID 33644029]; BTRC (IntAct/BioGRID) [PMID 28514442, 33961781]; CALD1 (BioGRID) [PMID 35271311]; CALM1 (BioGRID) [PMID 35271311]; CALM2 (BioGRID) [PMID 35271311].
MPRIP interacts with CALM3 (BioGRID) [PMID 35271311]; CAPN1 (BioGRID) [PMID 33961781]; CAPZA2 (IntAct/BioGRID) [PMID 26496610]; CAPZB (BioGRID) [PMID 35271311]; CCNF (BioGRID) [PMID 33729478, 36114006]; CD247 (IntAct) [PMID 24502978]; CDH1 (BioGRID) [PMID 25468996]; CDK2 (IntAct/BioGRID) [PMID 26496610]; CENPJ (IntAct/BioGRID) [PMID 30021884]; CEP63 (IntAct) [PMID 35709258]; CFTR (IntAct/BioGRID) [PMID 26618866, 29924966, 36012204]; CHEK2 (IntAct/BioGRID) [PMID 34591612]; CHMP4B (BioGRID) [PMID 31586073]; CHMP4C (BioGRID) [PMID 31586073]; CIT (BioGRID) [PMID 31586073]; CSNK1A1 (BioGRID) [PMID 27684187]; CTBP1 (IntAct) [PMID 31041561]; CTNNB1 (BioGRID) [PMID 27684187]; CTTN (IntAct/BioGRID) [PMID 28877994, 35271311]; CXCL6 (BioGRID) [PMID 33961781]; CYLD (BioGRID) [PMID 31067453]; DBN1 (IntAct/BioGRID) [PMID 26496610]; DDX39B (BioGRID) [PMID 27684187]; DISC1 (IntAct) [PMID 31413325]; DNAJC5 (BioGRID) [PMID 33957083].
MPRIP interacts with DOT1L (BioGRID) [PMID 35850772]; DPM2 (BioGRID) [PMID 33961781]; DPP4 (BioGRID) [PMID 34709727]; DSCAM (IntAct) [PMID 35914814]; DYRK1A (BioGRID) [PMID 30979931]; ECT2 (BioGRID) [PMID 31586073]; EGFR (IntAct/BioGRID) [PMID 12577067, 35384245]; EMCN (BioGRID) [PMID 33961781]; EPHA2 (IntAct/BioGRID) [PMID 35384245]; ERLEC1 (BioGRID) [PMID 33961781]; ESR1 (IntAct/BioGRID) [PMID 26487511, 31527615]; ESR2 (BioGRID) [PMID 29509190]; EZR (IntAct/BioGRID) [PMID 29568061, 34079125]; FBXO25 (BioGRID) [PMID 20473970]; FBXW7 (BioGRID) [PMID 33658012]; FGD5 (BioGRID) [PMID 33762435]; FGFR2 (IntAct/BioGRID) [PMID 35384245]; FLNA (IntAct/BioGRID) [PMID 26496610]; FNDC4 (IntAct/BioGRID) [PMID 26186194, 28514442]; FOS (IntAct/BioGRID) [PMID 35140242]; FURIN (BioGRID) [PMID 33961781]; GAGE5 (BioGRID) [PMID 33961781]; GLDC (BioGRID) [PMID 34244482]; GRB2 (IntAct) [PMID 12577067]; H2BC26 (BioGRID) [PMID 33961781].
MPRIP interacts with HASPIN (IntAct/BioGRID) [PMID 32707033]; HDAC6 (BioGRID) [PMID 35676659]; HSPA5 (BioGRID) [PMID 36042349]; IFI16 (BioGRID) [PMID 33961781]; IFITM3 (BioGRID) [PMID 34709727]; IKBKG (BioGRID) [PMID 21988832]; IQGAP1 (IntAct/BioGRID) [PMID 26496610]; ISG15 (BioGRID) [PMID 33024031]; JPH3 (BioGRID) [PMID 33961781]; JPH4 (IntAct/BioGRID) [PMID 28514442, 33961781]; KCNJ2 (IntAct) [PMID 32541000]; KCNK3 (IntAct) [PMID 36012204]; KIF14 (BioGRID) [PMID 31586073]; KIF20A (BioGRID) [PMID 31586073]; KIF23 (BioGRID) [PMID 31586073]; LCK (BioGRID) [PMID 34079125]; LIMA1 (IntAct/BioGRID) [PMID 26496610]; LRRC31 (BioGRID) [PMID 33005030]; LRRK2 (BioGRID) [PMID 20876399]; LRSAM1 (BioGRID) [PMID 33961781]; LSM8 (BioGRID) [PMID 21988832]; LTK (IntAct/BioGRID) [PMID 35384245]; MAGI1 (IntAct) [PMID 28514442]; MALL (BioGRID) [PMID 33961781]; MAP3K3 (IntAct) [PMID 14743216].
MPRIP interacts with MAPT (IntAct) [PMID 35063084]; MIA2 (IntAct/BioGRID) [PMID 28514442]; MTMR10 (BioGRID) [PMID 33961781]; MYC (BioGRID) [PMID 29467282, 35013218]; MYH9 (IntAct/BioGRID) [PMID 26496610]; MYLK (BioGRID) [PMID 36736316]; MYO18A (IntAct/BioGRID) [PMID 26496610]; MYO19 (IntAct/BioGRID) [PMID 26496610]; MYO1C (IntAct/BioGRID) [PMID 26496610]; NAA40 (BioGRID) [PMID 33916271, 33961781]; NAPA (IntAct) [PMID 28877994]; NAPG (IntAct) [PMID 28877994]; NECAB1 (IntAct/BioGRID) [PMID 28514442]; NFE2L2 (IntAct) [PMID 34591642]; NOS3 (IntAct/BioGRID) [PMID 21163940]; NRP1 (BioGRID) [PMID 34709727]; NTRK2 (IntAct/BioGRID) [PMID 35384245]; NUAK1 (IntAct/BioGRID) [PMID 32707033]; NUPR1 (BioGRID) [PMID 32780723]; OTUB2 (BioGRID) [PMID 33961781]; PACSIN1 (IntAct/BioGRID) [PMID 28514442, 33961781]; PACSIN2 (IntAct/BioGRID) [PMID 26186194, 28514442, 33961781, 35271311]; PACSIN3 (BioGRID) [PMID 35271311]; PAN2 (BioGRID) [PMID 23398456]; PCBP1 (BioGRID) [PMID 35102251].
MPRIP interacts with PCM1 (IntAct/BioGRID) [PMID 26638075]; PDE4B (BioGRID) [PMID 34039624]; PDLIM7 (IntAct/BioGRID) [PMID 26496610]; PFN1 (BioGRID) [PMID 34079125]; PGRMC1 (BioGRID) [PMID 31067491]; PHGDH (IntAct) [PMID 28877994]; PIAS4 (BioGRID) [PMID 21988832]; PIK3CA (IntAct) [PMID 34591642]; PINK1 (BioGRID) [PMID 31300519]; PLEKHA7 (IntAct) [PMID 28877994]; PLK1 (IntAct/BioGRID) [PMID 28514442, 32707033, 33961781]; PLK4 (BioGRID) [PMID 27872092]; PPP1CB (IntAct/BioGRID) [PMID 26496610]; PPP1CC (BioGRID) [PMID 30344098]; PPP1R12A (IntAct/BioGRID/HPRD) [PMID 15545284, 16243315, 35831314]; PPP1R12C (IntAct/BioGRID/HPRD) [PMID 15469989, 16243315]; PSAT1 (IntAct/BioGRID) [PMID 26186194, 28514442]; PSMA1 (IntAct/BioGRID) [PMID 29568061]; PSMC3 (IntAct/BioGRID) [PMID 26186194, 28514442, 33961781]; PTEN (IntAct/BioGRID) [PMID 21653829, 26561776]; PTP4A3 (BioGRID) [PMID 33961781]; PTPN11 (IntAct) [PMID 35384245]; RACGAP1 (BioGRID) [PMID 21988832]; RAF1 (BioGRID) [PMID 36244648]; RBX1 (BioGRID) [PMID 33961781].
MPRIP interacts with RDX (BioGRID) [PMID 34079125]; RET (BioGRID) [PMID 26638075]; RHOA (IntAct/BioGRID/HPRD) [PMID 9199174, 14506264, 15545284, 31871319, 35831314]; RHOB (BioGRID) [PMID 31871319]; RHOD (BioGRID) [PMID 31871319]; RHOF (BioGRID) [PMID 31871319]; RHOU (BioGRID) [PMID 31871319]; RIPK3 (IntAct) [PMID 14743216]; RND3 (BioGRID) [PMID 31871319]; RNF138 (BioGRID) [PMID 27684187]; RNF38 (BioGRID) [PMID 35568845]; RPA1 (BioGRID) [PMID 24332808]; RPA2 (BioGRID) [PMID 24332808]; RPA3 (BioGRID) [PMID 24332808]; RPGRIP1L (IntAct/BioGRID) [PMID 26638075, 27173435]; RPN1 (IntAct) [PMID 28877994]; RPRD1B (IntAct) [PMID 28877994]; RPSA (IntAct) [PMID 28877994]; RRBP1 (IntAct) [PMID 28877994]; RSPRY1 (IntAct) [PMID 28877994]; SAA1 (BioGRID) [PMID 33961781]; SAFB (IntAct) [PMID 28877994]; SDC4 (IntAct) [PMID 28877994]; SEC13 (IntAct) [PMID 28877994]; SEC23A (IntAct) [PMID 28877994].
MPRIP interacts with SEC23B (IntAct) [PMID 28877994]; SEC24C (IntAct) [PMID 28877994]; SEH1L (IntAct) [PMID 28877994]; SEMA7A (IntAct) [PMID 28877994]; SEPHS1 (IntAct) [PMID 28877994]; SEPTIN2 (IntAct) [PMID 28877994]; SEPTIN7 (IntAct) [PMID 28877994]; SEPTIN9 (BioGRID) [PMID 30975701]; SERPINH1 (IntAct) [PMID 28877994]; SET (IntAct) [PMID 28877994]; SETD1A (IntAct) [PMID 28877994]; SF1 (IntAct) [PMID 28877994]; SFN (IntAct/BioGRID) [PMID 15778465, 36931259]; SFPQ (IntAct) [PMID 28877994]; SGF29 (IntAct/BioGRID) [PMID 26186194, 28514442, 28877994, 33961781]; SGTA (IntAct) [PMID 28877994]; SH3BGRL (BioGRID) [PMID 33961781]; SH3GL1 (IntAct) [PMID 28877994]; SH3KBP1 (IntAct) [PMID 28877994]; SHKBP1 (IntAct) [PMID 28877994]; SIPA1L3 (IntAct) [PMID 28877994]; SIRT6 (BioGRID) [PMID 34244565]; SLBP (IntAct) [PMID 28877994]; SLFN11 (BioGRID) [PMID 33863777]; SLITRK2 (BioGRID) [PMID 33961781].
MPRIP interacts with SMARCA2 (IntAct/BioGRID) [PMID 21653829]; SMN1 (IntAct) [PMID 28877994]; SMN2 (IntAct) [PMID 28877994]; SMTN (IntAct) [PMID 28877994]; SNRNP70 (IntAct/BioGRID) [PMID 28877994, 29802200]; SNW1 (IntAct) [PMID 28877994]; SNX9 (IntAct) [PMID 28877994]; SORBS1 (IntAct) [PMID 28877994]; SORBS2 (IntAct) [PMID 28877994]; SPINT1 (IntAct) [PMID 28877994]; SPTAN1 (IntAct) [PMID 28877994]; SPTBN1 (IntAct) [PMID 28877994]; SQSTM1 (IntAct/BioGRID) [PMID 28877994, 30581152]; SRC (IntAct) [PMID 28877994]; SRRM2 (IntAct) [PMID 28877994]; SRRT (IntAct) [PMID 28877994]; SSR1 (IntAct) [PMID 28877994]; STAU1 (BioGRID) [PMID 36232890]; STOML2 (IntAct) [PMID 28877994]; STON2 (IntAct) [PMID 28877994]; SYCE1 (BioGRID) [PMID 33961781]; SYDE2 (IntAct/BioGRID) [PMID 32203420]; SYNPO (IntAct/BioGRID) [PMID 26496610]; TCP10L2 (BioGRID) [PMID 26186194, 28514442]; TCP10L3 (BioGRID) [PMID 33961781].
MPRIP interacts with TEX56P (BioGRID) [PMID 33961781]; TFCP2 (BioGRID) [PMID 31501420]; TMEM147 (BioGRID) [PMID 33961781]; TMOD1 (BioGRID) [PMID 34079125]; TMPRSS11B (BioGRID) [PMID 34709727]; TMPRSS4 (BioGRID) [PMID 34709727]; TMSB4Y (BioGRID) [PMID 33961781]; TNF (BioGRID) [PMID 27545878]; TNIP2 (BioGRID) [PMID 27609421]; TOP3B (BioGRID) [PMID 35748872]; TPT1 (BioGRID) [PMID 28846114]; TPX2 (BioGRID) [PMID 33961781]; TRIM25 (BioGRID) [PMID 29117863]; TRIM58 (BioGRID) [PMID 34954155]; TRIM67 (BioGRID) [PMID 36215168]; TRIOBP (BioGRID) [PMID 33961781]; TRNT1 (BioGRID) [PMID 33961781]; UBE2O (BioGRID) [PMID 36273042]; UBE2V2 (BioGRID) [PMID 33961781]; UQCR11 (BioGRID) [PMID 33961781]; USP11 (BioGRID) [PMID 36490346]; USP14 (BioGRID) [PMID 30425250]; USP7 (BioGRID) [PMID 36243803]; VAPA (IntAct/BioGRID) [PMID 28514442, 33961781]; VAPB (IntAct/BioGRID) [PMID 28514442, 33961781].
MPRIP interacts with VIRMA (BioGRID) [PMID 29507755]; VTN (IntAct/BioGRID) [PMID 28514442]; WDR77 (BioGRID) [PMID 28977470]; WDR83 (IntAct/BioGRID) [PMID 26186194, 28514442]; WHAMMP3 (BioGRID) [PMID 33961781]; YAP1 (BioGRID) [PMID 31501420]; YTHDC1 (BioGRID) [PMID 21988832, 34048709]; YWHAB (IntAct/BioGRID/HPRD) [PMID 15324660, 17353931, 28514442, 33961781, 35271311, 36931259]; YWHAE (IntAct/BioGRID) [PMID 35271311, 36931259]; YWHAG (IntAct/BioGRID/HPRD) [PMID 15324660, 17353931, 28514442, 33961781, 35271311, 36931259]; YWHAH (IntAct/BioGRID) [PMID 28514442, 33961781, 35271311, 36931259]; YWHAQ (IntAct/BioGRID) [PMID 15161933, 15324660, 17353931, 21988832, 28514442, 33961781 and 2 more]; YWHAZ (IntAct/BioGRID) [PMID 15161933, 28514442, 33961781, 35271311, 36931259]; ZBTB18 (IntAct) [PMID 35800763]; ZDHHC5 (IntAct) [PMID 31402609]; ZFP41 (IntAct/BioGRID) [PMID 26186194, 28514442, 33961781]; ZNF24 (BioGRID) [PMID 33961781].
MPRIP is in a complex with PPP1R12A (CORUM) [PMID 14506264]; RHOA (CORUM) [PMID 14506264].